Set: Stereotypic Movement Disorder
Species: Homo sapiens
Database: Harmonizome dataset CTD Gene-Disease Associations
Description: A specific developmental disorder that is characterized by repeated, rhythmic, purposeless movements or activities such as head banging, nail biting, or body rocking. (Human Disease Ontology, DOID_2303)
Link: http://ctdbase.org/detail.go?type=disease&acc=MESH:D019956
Set type: disease
Association: gene-disease associations by manual literature curation
Measurement: association by literature curation

Genes (148):
- CRH (corticotropin releasing hormone)
- TRH (thyrotropin releasing hormone)
- MEF2C (myocyte enhancer factor 2C)
- DRD2 (dopamine receptor D2)
- BDNF (brain derived neurotrophic factor)
- PRL (prolactin)
- FOS (Fos proto-oncogene, AP-1 transcription factor subunit)
- TH (tyrosine hydroxylase)
- DRD1 (dopamine receptor D1)
- DRD3 (dopamine receptor D3)
- MAPK1 (mitogen-activated protein kinase 1)
- PENK (proenkephalin)
- NPY (neuropeptide Y)
- MAPK3 (mitogen-activated protein kinase 3)
- GRIN2B (glutamate ionotropic receptor NMDA type subunit 2B)
- CAT (catalase)
- TAC1 (tachykinin precursor 1)
- ARC (activity regulated cytoskeleton associated protein)
- GFAP (glial fibrillary acidic protein)
- MAOB (monoamine oxidase B)
- HTR1A (5-hydroxytryptamine receptor 1A)
- DRD4 (dopamine receptor D4)
- CYP2D6 (cytochrome P450 family 2 subfamily D member 6 (gene/pseudogene))
- HTR2C (5-hydroxytryptamine receptor 2C)
- SLC6A3 (solute carrier family 6 member 3)
- SOD1 (superoxide dismutase 1)
- HTR2A (5-hydroxytryptamine receptor 2A)
- PVALB (parvalbumin)
- EGR1 (early growth response 1)
- CREB1 (cAMP responsive element binding protein 1)
- BAX (BCL2 associated X, apoptosis regulator)
- JUNB (JunB proto-oncogene, AP-1 transcription factor subunit)
- GAD1 (glutamate decarboxylase 1)
- KCNH2 (potassium voltage-gated channel subfamily H member 2)
- HOMER1 (homer scaffold protein 1)
- CASP3 (caspase 3)
- FOSB (FosB proto-oncogene, AP-1 transcription factor subunit)
- BCL2 (BCL2 apoptosis regulator)
- COMT (catechol-O-methyltransferase)
- GAL (galanin and GMAP prepropeptide)
- GRIA1 (glutamate ionotropic receptor AMPA type subunit 1)
- GSK3A (glycogen synthase kinase 3 alpha)
- GSK3B (glycogen synthase kinase 3 beta)
- SLC22A2 (solute carrier family 22 member 2)
- CAMK2A (calcium/calmodulin dependent protein kinase II alpha)
- OPRM1 (opioid receptor mu 1)
- SLC6A4 (solute carrier family 6 member 4)
- NR3C1 (nuclear receptor subfamily 3 group C member 1)
- ADORA2A (adenosine A2a receptor)
- AKT1 (AKT serine/threonine kinase 1)
- GABRG2 (gamma-aminobutyric acid type A receptor subunit gamma2)
- GRIN2A (glutamate ionotropic receptor NMDA type subunit 2A)
- CYP3A4 (cytochrome P450 family 3 subfamily A member 4)
- OXT (oxytocin/neurophysin I prepropeptide)
- JUN (Jun proto-oncogene, AP-1 transcription factor subunit)
- HTR6 (5-hydroxytryptamine receptor 6)
- GRIN1 (glutamate ionotropic receptor NMDA type subunit 1)
- GABRA1 (gamma-aminobutyric acid type A receptor subunit alpha1)
- CNR1 (cannabinoid receptor 1)
- CAMK4 (calcium/calmodulin dependent protein kinase IV)
- HMGCS1 (3-hydroxy-3-methylglutaryl-CoA synthase 1)
- GAD2 (glutamate decarboxylase 2)
- GRM5 (glutamate metabotropic receptor 5)
- SLC17A6 (solute carrier family 17 member 6)
- TNF (tumor necrosis factor)
- CTNNB1 (catenin beta 1)
- SLC6A2 (solute carrier family 6 member 2)
- PRKCE (protein kinase C epsilon)
- FGF2 (fibroblast growth factor 2)
- MAP2 (microtubule associated protein 2)
- CCK (cholecystokinin)
- DUSP1 (dual specificity phosphatase 1)
- SLC18A2 (solute carrier family 18 member A2)
- PPP1R1B (protein phosphatase 1 regulatory inhibitor subunit 1B)
- MAOA (monoamine oxidase A)
- INHA (inhibin subunit alpha)
- ABCB1 (ATP binding cassette subfamily B member 1)
- NTRK2 (neurotrophic receptor tyrosine kinase 2)
- IL1B (interleukin 1 beta)
- GRM1 (glutamate metabotropic receptor 1)
- NR4A1 (nuclear receptor subfamily 4 group A member 1)
- CCKBR (cholecystokinin B receptor)
- MBP (myelin basic protein)
- POMC (proopiomelanocortin)
- HPCA (hippocalcin)
- GRIA2 (glutamate ionotropic receptor AMPA type subunit 2)
- PLCD4 (phospholipase C delta 4)
- GRIN2C (glutamate ionotropic receptor NMDA type subunit 2C)
- EGR2 (early growth response 2)
- KCNA1 (potassium voltage-gated channel subfamily A member 1)
- RELN (reelin)
- MAPK8 (mitogen-activated protein kinase 8)
- RGS2 (regulator of G protein signaling 2)
- SLC17A7 (solute carrier family 17 member 7)
- RASGRF1 (Ras protein specific guanine nucleotide releasing factor 1)
- DLG4 (discs large MAGUK scaffold protein 4)
- GRIK2 (glutamate ionotropic receptor kainate type subunit 2)
- SOD2 (superoxide dismutase 2)
- RGS4 (regulator of G protein signaling 4)
- CCR5 (C-C motif chemokine receptor 5)
- ELK1 (ETS transcription factor ELK1)
- NTS (neurotensin)
- PLP1 (proteolipid protein 1)
- NUPR1 (nuclear protein 1, transcriptional regulator)
- FAS (Fas cell surface death receptor)
- FOSL2 (FOS like 2, AP-1 transcription factor subunit)
- KCNIP3 (potassium voltage-gated channel interacting protein 3)
- GDNF (glial cell derived neurotrophic factor)
- LDHB (lactate dehydrogenase B)
- S100B (S100 calcium binding protein B)
- PDYN (prodynorphin)
- GAP43 (growth associated protein 43)
- CYP1A2 (cytochrome P450 family 1 subfamily A member 2)
- FOSL1 (FOS like 1, AP-1 transcription factor subunit)
- DDIT3 (DNA damage inducible transcript 3)
- AGT (angiotensinogen)
- IL6 (interleukin 6)
- PRKCD (protein kinase C delta)
- PRKCG (protein kinase C gamma)
- INS (insulin)
- GPX1 (glutathione peroxidase 1)
- CKB (creatine kinase B)
- SLC1A2 (solute carrier family 1 member 2)
- FXYD7 (FXYD domain containing ion transport regulator 7)
- CALM2 (calmodulin 2)
- NOS1 (nitric oxide synthase 1)
- CDK5 (cyclin dependent kinase 5)
- CHRM1 (cholinergic receptor muscarinic 1)
- GOT2 (glutamic-oxaloacetic transaminase 2)
- RELA (RELA proto-oncogene, NF-kB subunit)
- CAMKK1 (calcium/calmodulin dependent protein kinase kinase 1)
- MAP2K1 (mitogen-activated protein kinase kinase 1)
- VEGFA (vascular endothelial growth factor A)
- NFKB1 (nuclear factor kappa B subunit 1)
- AVP (arginine vasopressin)
- GAPDH (glyceraldehyde-3-phosphate dehydrogenase)
- JUND (JunD proto-oncogene, AP-1 transcription factor subunit)
- HTR3A (5-hydroxytryptamine receptor 3A)
- SYT5 (synaptotagmin 5)
- PCSK1N (proprotein convertase subtilisin/kexin type 1 inhibitor)
- LIN7C (lin-7 cell polarity scaffold C)
- HSPA5 (heat shock protein family A (Hsp70) member 5)
- PARP1 (poly(ADP-ribose) polymerase 1)
- GNAI2 (G protein subunit alpha i2)
- HSD11B1 (hydroxysteroid 11-beta dehydrogenase 1)
- SYT11 (synaptotagmin 11)
- GPR88 (G protein-coupled receptor 88)
- SREBF1 (sterol regulatory element binding transcription factor 1)
